Organism: Mus musculus
Source: miEAA, miRWalk GO mature

microRNAs (11):
mmu-let-7b-5p, mmu-miR-124-3p, mmu-miR-136-5p, mmu-miR-149-5p, mmu-miR-15a-5p, mmu-miR-17-5p, mmu-miR-223-3p, mmu-miR-30e-5p, mmu-miR-324-3p, mmu-miR-340-5p, mmu-miR-541-5p

microRNA set: GO0044444 cytoplasmic part
